# PMC9644071-DataSheet2.DOCX-18-SOX7 SOX7

Organism: Homo sapiens
Source: Enrichr library Rummagene transcription factors
Set type: gene sets mined from supplementary tables of open-access papers
Resource: https://rummagene.com/

Genes (11):
NUAK2, RBBP5, DSTYK, TMCC2, EVI5L, CALCRL, TMEM81, BACE1, XKR6, NAXD, CARS2

Study: PMC9644071
